microRNA set: CUGGCAG
Species: Homo sapiens
Database: miEAA, miRBase Seed family mature

microRNAs (1):
hsa-miR-6868-5p
